Organism: Homo sapiens
Source: miEAA, miRTarBase mature

microRNAs (49):
hsa-miR-1299 hsa-miR-6511a-5p hsa-miR-2682-5p hsa-miR-6128 hsa-miR-4763-3p hsa-miR-6727-3p hsa-miR-6791-3p hsa-miR-6829-3p hsa-miR-4778-3p hsa-miR-4685-3p hsa-miR-5193 hsa-miR-4645-3p hsa-miR-103a-2-5p hsa-miR-6722-3p hsa-miR-6808-5p hsa-miR-6787-3p hsa-miR-514a-3p hsa-miR-4782-5p hsa-miR-6893-5p hsa-miR-1909-3p hsa-miR-671-5p hsa-miR-4287 hsa-miR-5088-3p hsa-miR-1976 hsa-miR-4659b-3p
hsa-miR-874-5p hsa-miR-4279 hsa-miR-449c-5p hsa-miR-1910-3p hsa-miR-4659a-3p hsa-miR-1207-5p hsa-miR-34b-5p hsa-miR-4257 hsa-miR-6847-5p hsa-miR-942-5p hsa-miR-875-3p hsa-miR-514b-3p hsa-miR-5706 hsa-miR-516b-5p hsa-miR-6747-3p hsa-miR-6828-5p hsa-miR-6079 hsa-miR-4722-3p hsa-miR-6069 hsa-miR-940 hsa-miR-129-5p hsa-miR-6734-3p hsa-miR-5008-5p hsa-miR-6763-3p

microRNA set: TMEM151A
